hsa-miR-5047
Homo sapiens, ENCORI (starBase), predicted sites supported by Argonaute CLIP-seq

Targets (932):
NFYC, VDAC3, RPS6KB1, TAGLN2, RAC2, GNAS, DAPK1, CENPX, SREBF2, SLC15A4, ONECUT2, PROX1, USP24, TMEM109, SMC1A, GRHL1, KMT2C, SMG7, SYNRG, TENT4A, CIZ1, LRRC59, PALM2AKAP2, KIRREL1, ADAM19,
SPRY2, ZFPM2, IGKC, GABARAPL1, PLD1, SNRPD1, LMNB1, ANKRD54, MTF1, CRLF3, MAP4K4, CRAMP1, COMMD8, ZFYVE26, PPP5C, JAKMIP2, ATXN1L, AC073508.2, UBE2H, PTPN1, MPHOSPH8, ANKRD40, GDI2, PYGO2, SIX4,
LIG3, CNOT6, NPPA, FHIP2A, RHOBTB2, PUM1, TMED10, HSPA9, CDKN1C, NOVA2, CABLES1, ASPH, MERTK, MYO18A, MTCL2, HPCAL4, NEMF, PGAM5, CRIM1, ENG, CCDC92, EML3, BCL9L, NFIB, EMSY,
TMSB10, KLC1, ARL5A, CD93, RTN4, SUN1, SUFU, DAP, ELP2, BACH2, PSMD4, KPNA4, CDC50B, CUL4A, HAUS5, QKI, METTL14, DHX33, PHYHIPL, DDX47, MARCHF3, BLOC1S6, RAB35, SULF2, DUSP16,
LRR1, YIPF3, BROX, MPI, SCAF11, C6orf62, FBXO21, PSMF1, FRMD5, NBN, IPO8, GFOD1, AGFG1, BIRC5, TM9SF3, MRAS, RSRC2, ITSN2, ERRFI1, LMBRD2, INTS7, FOXJ3, DYRK2, CALM3, TREX2,
KPNA3, ZMYM2, PREB, PODXL, LRIG2, TCP1, SLC5A6, GPS1, PKDCC, PDZD8, PRRC2C, LATS1, PHF13, PLEKHA1, MINK1, SNX27, TUBB4A, MRPL19, TMEM256-PLSCR3, NOTCH2, RPH3A, APBB2, LARGE1, GATAD2A, AGPAT5,
MED15, ANKS1A, CSNK1G3, MCAM, CTTN, PPHLN1, NACC1, JAK1, CCAR1, PPM1L, SYNE3, ZNF776, KLHL2, SORT1, DSN1, PPP6C, MARCKSL1, GRB10, RADX, CPPED1, FBXO34, PAGR1, RNASET2, PPP1R16B, LNX2,
NT5C2, POU3F3, ZNF638, GGA3, IDE, PLEKHO2, MECP2, BCL2L2, TGIF1, ZNF827, TGFBI, ABCG1, DFFA, ANXA5, KIFC3, LAPTM4A, GPRIN3, LRRC58, ZRANB2, TRAM2, CDK13, PAICS, QTRT1, PKIA, TENT5A,
HOXD13, SORBS2, ARHGAP5, ZSWIM1, GABPB1, LARP4B, DST, LAMB3, OBSL1, RNF152, STAG1, SP2, TNFSF18, SLC46A1, RDH10, COG4, ALB, SLC75A1, PGAM1, IKZF2, GALNT7, CLASP2, ZNRF3, GCC2, ARMC8,
AKT2, RBM4, TLE1, ACSL3, KIAA1549, CTBS, HSPA12A, RTN3, VPS26B, EPC2, UNC119B, ZMYND11, MAP4K3, TGFBR2, BSDC1, THEM6, STK38L, CUX1, ZC3H4, RFX1, ZNF598, EEF1G, GUCY1B1, ZFHX3, CREBBP,
LDHA, SBNO1, RAD9A, LZTFL1, ANKFY1, CDK5RAP3, PIK3C2A, IGF2BP1, SLC1A4, SMAD5, CTNNA1, ZSCAN25, ITGA5, ITPRIPL2, PDPK1, ARL4C, ANKRD10, ATP6V0E1, SP1, DSC3, ARHGEF12, TFRC, HIC2, WWC2, SLC37A3,
ERCC3, SREBF1, CD46, HDAC10, ARL10, MOCS2, TBC1D10B, MLXIP, ANKRD17, HEATR5A, UBN2, CLMP, FYCO1, RNF150, NUMB, CCDC174, HAUS7, CAPZB, CPEB3, C5, RNF38, CTTNBP2NL, LIMK1, HIC1, PRPF38B,
NFIA, NOVA1, FKBP1A, ZHX1, NPTX1, SESN2, MBOAT1, SYS1, NR4A1, DIP2C, MKLN1, CAVIN1, CSTF1, STAT3, CDK17, PELO, LIMA1, POLK, SLC7A2, ZCCHC24, MED13, TXNDC5, PAK6, SNAI2, SMARCE1,
UBR3, RNF44, PPIF, BCAM, MBNL1, ANKIB1, ABCF2, DNAJB14, SLC4A3, ESM1, MCM2, MAP3K3, SLK, SACS, PEG3, HEBP1, NOP2, FEM1B, KLHL18, TBL1XR1, ZDHHC17, SLITRK4, SNURF, GFPT1, UFC1,
CAMKK2, PLEC, TTLL7, PURB, CDCA4, FOS, LCOR, COX20, SLC7A6, APOD, ARIH2, ASPRV1, NTSR1, RHEB, ARL15, SELENON, MAPK6, GSK3B, BCAT2, FARP1, PTER, CIAO2A, KMT2A, FOXP2, HEATR1,
CEP57, EMC1, TLE4, COPA, UBE2B, VCF1, FCF1, FLOT2, MYO1G, PIGT, CCNF, ENSA, MTPN, FOXK2, HLA-C, NRP2, CACNA2D1, ZCCHC2, AC068547.1, SPG21, MPRIP, RAB10, ZNF689, PGRMC1, UBXN4,
ALG13, RB1, SNRPN, OAZ2, CCND2, PPP6R2, EPB41L4B, TNFRSF21, HSPB1, JMY, ZC3HAV1L, ENC1, DNAJA3, PCGF3, AC068946.2, TCF4, KLHL15, PPP1R15B, NSUN2, RPRD1B, USP9X, SRXN1, RAB40B, MCFD2, UBE2N,
KMT2D, BDNF, BTRC, TRIP11, OTUD3, SPESP1, MRPL58, LRIG3, SNCA, CMYA5, PDS5A, PDS5B, SEC16A, GOLGA8B, RTL10, SOX12, PMEPA1, MYH9, VASH1, MAFK, NPTXR, MRPS25, PKD1, CACUL1, ELK4,
ALPK3, AGK, SMAD2, NOL4, LATS2, CDK5R1, MAP3K4, PHLPP2, PAWR, CDK10, ERBB2, PCDH7, ETV3, VSIG10, E2F3, SMG1, BCL9, SGMS2, BBC3, PPIL2, OMG, FTSJ1, C2orf69, ZBTB18, TOP3B,
PHF19, PTK2, MGAT5, SNX17, MAFG, RASSF5, ZSWIM6, MYLK, FDXR, RCC1L, ATF7, TECPR2, CLN8, NIPSNAP2, REST, NOTCH1, HNRNPA2B1, PRPF40A, ERLIN1, SH3BGRL2, SKIL, DICER1, B3GAT3, PSMA3, SEPTIN8,
RERE, CHLSN, NDUFA10, HNRNPU, EPAS1, RBM24, ATP13A3, ROGDI, DLG2, APP, SEPTIN3, UHMK1, FOXC1, MSANTD3, PPIP5K2, CTNND2, AGAP3, MIGA1, NCBP3, LYRM2, EDIL3, ASB1, YIPF4, CTDSP2, FOXP1,
SVIP, MTR, JPT2, L1CAM, CAMKV, PTPN21, CALHM2, ZNF652, TOMM70, GINS4, DDX5, KHK, XPO1, GLO1, NOS3, KIF5A, CSE1L, CLDN1, PPFIBP1, EIF5, ZBTB10, MCM4, FBXO11, NPLOC4, SRPRA,
FOSL1, RPL28, UBE2G1, SYN1, TNS3, UBE3B, RIF1, AGTPBP1, AR, MAGI2, SEC61A1, ATG12, LIMCH1, CNOT9, PRLR, RHOA, TNPO3, MYH7, TSHZ3, DNAJC5, PLXNB2, ATXN7, ADGRL2, SYNJ1, CASP2,
NAA15, KIF23, ZNF48, HTT, UBE2R2, TOB2, ACIN1, DAAM1, IRF4, PLXNA4, TMX4, THADA, EVC2, CCNYL1, MSI2, STRN, PRKCE, FGF5, PEAK1, LMTK2, LEPROTL1, MAPKAPK2, PTGR1, TNRC6B, SOS1,
MACROD2, SETD5, ADNP, ADAR, PDSS2, ACSL4, G3BP2, GSPT1, SASH3, BLOC1S5-TXNDC5, UBE2I, LAMP2, PEG10, SLC25A10, SOX9, TLN1, MED20, NFAT5, SH3GLB2, POLR3H, CBLN2, PDP2, MED24, UBE2Z, WDR20,
TSPAN14, KCTD2, CHN1, SPINT1, MAPRE1, FAM114A1, WAC, ATP1B3, PHGDH, DHX30, ZFAND5, FAM89A, TMEM64, KHNYN, HSDL1, EFNB2, ALDH3B2, SLC40A1, IMPDH1, LASP1, YAF2, TRIO, STAT1, ZNF260, TTLL12,
DDI2, USP36, LONRF1, POM121, CDC42EP3, MCM9, NF1, MXD4, RUNX3, CDK2, GLG1, HLA-B, NAA60, AL031708.1, PPP4R3B, FAM168B, COL12A1, GXYLT1, RTTN, CELF2, ENO2, ATP5F1C, CTNND1, RPL37, HIPK3,
CAPN1, STXBP1, MLLT1, SIK3, AREL1, NRAS, HIGD1A, RPL13, CLCN4, MRPL42, HMBOX1, AL139353.1, NALCN, GPD2, RANBP10, DAG1, EFCAB14, CLIP1, KLHL31, SPEN, SLC25A12, SRPK2, GRIN2A, S1PR3, ATP2A2,
TMCC1, CHST3, UPF2, NDFIP1, NDUFS7, ATG9A, ZBTB4, SYNJ2, COPS2, EPB41L3, LIN7C, AL121758.1, DGCR2, PFN2, MPDZ, PCLO, SYK, CDH2, MBNL3, NHSL3, ARID1A, RAB1A, NHLRC3, ASF1B, PRELID3B,
PLAGL2, TSC22D3, FN1, RAPGEF2, IGSF3, IFNAR2, AP3M1, PGAP2, GLE1, OAS3, LIMD2, UBP1, AGO2, TOR1B, NFIC, IQCE, DDHD2, NOP9, HMGA1, DENND4A, SYT11, ZNF576, EZH2, ASB6, DNAJB11,
ATP5F1E, AL139300.1, TEX2, CREBZF, WNT9A, RBM15B, RAB11FIP4, SUSD6, HYOU1, CIAPIN1, PCYOX1, SASH1, TMEM41A, TSHZ1, VCAN, MTF2, NBL1, TRIP12, KIF22, PER2, IFFO1, RFX7, NISCH, NUMA1, PANX2,
RHOU, ENTREP3, NAE1, PDE4D, SLAIN2, ESRRA, AC006064.6, ZNF85, BCR, CYB5R3, ZMIZ2, RASSF8, NDFIP2, CDKN1B, TSPAN5, TRAF7, FBRS, EDEM1, TWF1, ZNF586, TENM1, ESPL1, PPP3CB, RNF187, CIT,
DOCK11, CYB5B, ZNF711, C6orf89, WDR82, GRPEL1, ANAPC15, HSPA13, GPR158, BRD4, OLR1, CLCN3, PRKCI, PAG1, NRBP1, SEPTIN6, HNRNPA3, FLT1, USF3, LIPA, BTBD1, AC009133.6, TBC1D5, PPP1R13B, NPAS2,
RBMX, PAIP1, PLSCR3, LONP1, YWHAZ, DIP2B, XPO4, PHF20L1, QSOX1, DNAJB6, EYA3, ZNRF2, RPS6KA4, RICTOR, CXCL2, FASN, HUWE1, WDR37, APOLD1, EML4, DHDDS, GOLGB1, RPUSD1, SPIRE1, GLYR1,
RNF40, FAM171B, PAK1, FAM91A1, ATP11A, ALDH1A2, TNKS2, ACTR1A, CEMIP, PUM2, ICE1, LUC7L2, GLS, SLC30A1, TAOK1, PPP2R1B, CNR1, RBM14-RBM4, DPYSL2, TRIM14, PHACTR2, PDIA3, ABCA5, USP19, TSN,
RIMS4, RETREG2, CLU, LGALS8, LNPEP, RAB11FIP2, MCRS1, RAB8B, SLC35D1, SIGMAR1, ATP2B1, SPIDR, UBR5, ZNF142, FOXN3, NFATC2IP, AP002990.1, AC139530.2, SUCO, AC025283.2, MACF1, NR2C2, ZCCHC14, PHF20, ZNF703,
C2CD5, PIAS1, OTX1, HMBS, GTPBP2, KLHL28, TTYH2, SMARCD3, ADARB2, ZNF770, SFMBT2, MARS1, PVR, SH3PXD2B, NUTF2, RBM47, IFT122, SLC2A4RG, SEPTIN11, NPHP3, SCAMP2, CASKIN2, TNPO1, CAMK2G, HEATR6,
MTURN, MEPCE, APH1A, TCN1, UGGT1, PRR14L, TRIAP1
